GO Biological Process Annotations 2023
Organism: Homo sapiens
Source: Harmonizome
curated annotations of genes with biological processes

glucoside transport: SLC5A1, SLC5A2
  The directed movement of glucosides into, out of or within a cell, or between cells, by means of some agent such as a transporter or pore. Glucosides are glycosides in which the sugar group is a glucose residue. (Gene Ontology, GO_0042946)
regulation of hair follicle cell proliferation: FGF10
  Any process that modulates the frequency, rate or extent of hair follicle cell proliferation. (Gene Ontology, GO_0071336)
positive regulation of muscle adaptation: FOXO3, MYOG, MYMK
  Any process that activates or increases the frequency, rate or extent of muscle adaptation. (Gene Ontology, GO_0014744)
negative regulation of eosinophil degranulation: CCR2
  Any process that stops, prevents, or reduces the rate of eosinophil degranulation. (Gene Ontology, GO_0043310)
testosterone biosynthetic process: AKR1C3, HSD17B1, SRD5A2
  The chemical reactions and pathways resulting in the formation of testosterone, an androgen having 17beta-hydroxy and 3-oxo groups, together with unsaturation at C-4 C-5. (Gene Ontology, GO_0061370)
quercetin catabolic process: LCT
glycosylceramide metabolic process: GAL3ST1, GBA3, GLA, LCT, ST6GALNAC3, ST6GALNAC6
  The chemical reactions and pathways involving glycosylceramides, any compound formed by the replacement of the glycosidic hydroxyl group of a cyclic form of a monosaccharide (or derivative) by a ceramide group. (Gene Ontology, GO_0006677)
regulation of neuron maturation: EDNRB, LRRK2, MAP3K13
  Any process that modulates the frequency, rate or extent of neuron maturation, the process leading to the attainment of the full functional capacity of a neuron. This process is independent of morphogenetic change. (Gene Ontology, GO_0014041)
2-oxobutyrate biosynthetic process: THNSL2
  The chemical reactions and pathways resulting in the formation of 2-oxobutyrate, the anion of the organic acid 2-oxobutyric acid, which contains a ketone group on carbon 2. (Gene Ontology, GO_0046360)
nuclear migration along microtubule: TMEM201
response to parathyroid hormone: CITED1, MEF2C, SOST
  Any process that results in a change in state or activity of a cell or an organism (in terms of movement, secretion, enzyme production, gene expression, etc.) as a result of a parathyroid hormone stimulus. (Gene Ontology, GO_0071107)
GDP-L-fucose salvage: FCSK
helper T cell extravasation: CCL2
  The migration of a helper T cell from the blood vessels into the surrounding tissue. A helper T-cell is an effector T cell that provides help in the form of secreted cytokines to other immune cells. (Gene Ontology, GO_0035684)
glutathione derivative metabolic process: AKR1A1, GSTA1, GSTM1, GSTP1
  The chemical reactions and pathways involving glutathione derivative. (Gene Ontology, GO_1901685)
purine deoxyribonucleoside monophosphate metabolic process: NT5C2
  The chemical reactions and pathways involving purine deoxyribonucleoside monophosphate, a compound consisting of a purine base linked to a deoxyribose sugar esterified with phosphate on the sugar. (Gene Ontology, GO_0009170)
response to chloroquine: MRGPRX1
regulation of extracellular exosome assembly: PDCD6IP, SDC1, SDC4, SDCBP, STAM, TSG101
  Any process that modulates the frequency, rate or extent of extracellular vesicular exosome assembly. (Gene Ontology, GO_1903551)
positive regulation of glutamate metabolic process: NR1H4
  Any process that activates or increases the frequency, rate or extent of glutamate metabolic process. (Gene Ontology, GO_2000213)
regulation of renal albumin absorption: ADIPOQ, GAS6
  Any process that modulates the frequency, rate or extent of renal albumin absorption. (Gene Ontology, GO_2000532)
histamine uptake: SLC18A2, SLC22A2, SLC22A3, SLC29A4
  The directed movement of histamine into a cell, typically presynaptic neurons or glial cells. Histamine is a physiologically active amine, found in plant and animal tissue and released from mast cells as part of an allergic reaction in humans. (Gene Ontology, GO_0051615)
negative regulation of respiratory burst: GRN, INS, RPS19, SLAMF8
  Any process that decreases the rate frequency or extent of a phase of elevated metabolic activity, during which oxygen consumption increases; this leads to the production, by an NADH dependent system, of hydrogen peroxide (H2O2), superoxide anions and hydroxyl radicals. (Gene Ontology, GO_0060268)
stress granule disassembly: DYRK3, KIF5B, KLC1, VCP, ZFAND1
  The disaggregation of a stress granule into its constituent protein and RNA parts. (Gene Ontology, GO_0035617)
negative regulation of lymphocyte mediated immunity: CD80
  Any process that stops, prevents, or reduces the frequency, rate, or extent of lymphocyte mediated immunity. (Gene Ontology, GO_0002707)
atrioventricular node cell development: BMPR1A, MAML1, TBX5
  The process whose specific outcome is the progression of an atrioventricular (AV) node cell over time, from its formation to the mature state. (Gene Ontology, GO_0060928)
regulation of aminoacyl-tRNA ligase activity: AIMP2
response to dehydroepiandrosterone: CSN1S1
sensory system development: ISL1, POU4F1, SEMA3A
  The process whose specific outcome is the progression of a sensory system over time from its formation to the mature structure. (Gene Ontology, GO_0048880)
galactosylceramide catabolic process: GALC, GBA3
  The chemical reactions and pathways resulting in the breakdown of galactosylceramides, any compound formed by the replacement of the glycosidic hydroxyl group of a cyclic form of galactose by a ceramide group. (Gene Ontology, GO_0006683)
flavin-containing compound biosynthetic process: RFK
  The chemical reactions and pathways resulting in the formation of a flavin, any derivative of the dimethylisoalloxazine (7,8-dimethylbenzo[g]pteridine-2,4(3H,10H)-dione) skeleton, with a substituent on the 10 position. (Gene Ontology, GO_0042727)
negative regulation of Schwann cell proliferation: CERS2, DICER1, RNF10, SKI
  Any process that decreases the frequency or extent of the multiplication or reproduction of Schwann cells, resulting in the expansion of their population. Schwann cells are a type of glial cell in the peripheral nervous system. (Gene Ontology, GO_0010626)
